# carina trachea mesenchyme

Organism: Mus musculus
Source: Alliance of Genome Resources curated wild-type expression
Aspect: anatomical structure

Genes expressed here (4):
- Edil3 (EGF-like repeats and discoidin I-like domains 3): (TS22, knock-in reporter) PMID:27505251
- Hoxb4 (homeobox B4): (TS20, RNA in situ) PMID:8703472
- Pdgfra (platelet derived growth factor receptor, alpha polypeptide): (TS21, immunohistochemistry) PMID:9199674
- Rarb (retinoic acid receptor, beta): (TS19, RNA in situ) PMID:10842077; (TS21, RNA in situ) PMID:10842077

Identifier: EMAPA:18408
Parent terms: is a trachea mesenchyme; part of carina trachea
